# ARHGAP22-IT1

Organism: Homo sapiens
Source: Enrichr library lncHUB lncRNA Co-Expression
Set type: genes whose expression correlates most with the named gene across public RNA-seq samples
Resource: https://amp.pharm.mssm.edu/lnchub/

Genes (100):
ATP8B4 SPDYE2B NUTM2G PLCB2 HOXA6 EBLN2 TSSK4 GOLGA8Q ADGRE2 NFE2 LRRC37A2 DOCK8 GAB3 RPAP2 SPDYE8 GOLGA8N GPATCH2L ZNF70 C3orf80 ATP6V0A2 GOLGA8O DYTN SPDYE5 DOCK2 KANSL1
ZNF460 RC3H1 PIKFYVE TET2 NPIPB8 BTBD18 CARD8 ZNF207 ARL17A SPDYE9 NPIPB9 GOLGA8T INO80D RNF24 OGT CCDC62 BIRC6 KMT2A TEC GOLGA8R OCLM HMBOX1 TSPAN32 ANKAR TAS2R3
SPN HELZ RGS18 GOLGA8H DMXL2 GOLGA8K TEX52 SPDYE2 ARID1B SPDYE6 TTC24 NPIPB5 ANKRD36B C11orf21 ZNF852 SPDYE16 RGL4 MGA GCSAML AGO3 S100Z DNAH1 FAM186B KMT2D USP15
C16orf54 MLLT10 ZNF81 NKTR MPHOSPH9 CCDC200 NCKAP1L SMG1 SPATA31G1 IRAK3 HSH2D RUNX1 SPDYE1 ANKRD36 ARL17B SPNS3 LRRC37A ZNF445 SEC31B ATG16L2 SPDYE21 FAM117A ZNF808 TNRC6B CNTRL
